Relations of Homo sapiens MOB4 in MSigDB transcription factor motif sets, through Pathway Commons

MOB4 has its expression controlled by ATF3; MAZ; PITX2.